Organism: Mus musculus
Source: MSigDB 2026.2.Mm, GO biological process

Members (52):
- Acd (adrenocortical dysplasia)
- Atm (ataxia telangiectasia mutated)
- Atr (ataxia telangiectasia and Rad3 related)
- Cct2 (chaperonin containing TCP1 subunit 2)
- Cct3 (chaperonin containing TCP1 subunit 3)
- Cct4 (chaperonin containing TCP1 subunit 4)
- Cct5 (chaperonin containing TCP1 subunit 5)
- Cct6a (chaperonin containing TCP1 subunit 6A)
- Cct7 (chaperonin containing TCP1 subunit 7)
- Cct8 (chaperonin containing TCP1 subunit 8)
- Ctc1 (CTS telomere maintenance complex component 1)
- Ctnnb1 (catenin beta 1)
- Dcp2 (decapping mRNA 2)
- Dkc1 (dyskeratosis congenita 1, dyskerin)
- Exosc10 (exosome component 10)
- Fbxo4 (F-box protein 4)
- Gar1 (GAR1 ribonucleoprotein)
- Gch1 (GTP cyclohydrolase 1)
- Gnl3l (guanine nucleotide binding protein nucleolar 3 like)
- Hmbox1 (homeobox containing 1)
- Hnrnpa1 (heterogeneous nuclear ribonucleoprotein A1)
- Hnrnpd (heterogeneous nuclear ribonucleoprotein D)
- Hnrnpu (heterogeneous nuclear ribonucleoprotein U)
- Naf1 (nuclear assembly factor 1 ribonucleoprotein)
- Nat10 (N-acetyltransferase 10)
- Nhp2 (NHP2 ribonucleoprotein)
- Nop10 (NOP10 ribonucleoprotein)
- Parn (poly(A)-specific ribonuclease (deadenylation nuclease))
- Pif1 (PIF1 5'-to-3' DNA helicase)
- Pinx1 (PIN2/TERF1 interacting, telomerase inhibitor 1)
- Pml (promyelocytic leukemia)
- Polq (polymerase (DNA directed), theta)
- Pot1a (protection of telomeres 1A)
- Pot1b (protection of telomeres 1B)
- Ptges3 (prostaglandin E synthase 3)
- Rad50 (RAD50 double strand break repair protein)
- Rpa1 (replication protein A1)
- Stn1 (STN1, CST complex subunit)
- Tcp1 (t-complex protein 1)
- Ten1 (TEN1 telomerase capping complex subunit)
- Tent4b (terminal nucleotidyltransferase 4B)
- Tep1 (telomerase associated protein 1)
- Terc (telomerase RNA component)
- Terf1 (telomeric repeat binding factor 1)
- Terf2 (telomeric repeat binding factor 2)
- Tert (telomerase reverse transcriptase)
- Tinf2 (Terf1 (TRF1)-interacting nuclear factor 2)
- Tnks (tankyrase, TRF1-interacting ankyrin-related ADP-ribose polymerase)
- Trp53 (transformation related protein 53)
- Wnt3a (WNT family member 3A)
- Wrap53 (WD repeat containing, antisense to Trp53)
- Xrcc5 (X-ray repair complementing 5)

Gene set: GOBP_RNA_TEMPLATED_DNA_BIOSYNTHETIC_PROCESS
RNA-templated DNA biosynthetic process
Exact source: GO:0006278
